Organism: Escherichia coli K-12 MG1655
Source: iModulonDB, dataset modulome
Method: independent component analysis of an RNA expression compendium
Expression variance explained: 0.32%

Member genes:
- srlA (b2702): sorbitol-specific PTS enzyme IIC2 component [Carbohydrate transport and metabolism]
- srlE (b2703): sorbitol-specific PTS enzyme IIBC1 component [Carbohydrate transport and metabolism]
- srlB (b2704): sorbitol-specific PTS enzyme IIA component [Carbohydrate transport and metabolism]
- srlD (b2705): sorbitol-6-phosphate 2-dehydrogenase [Lipid transport and metabolism]
- gutM (b2706): DNA-binding transcriptional activator GutM [Transcription]
- srlR (b2707): DNA-binding transcriptional repressor SrlR [Transcription]

iModulon: Sorbitol iModulon
Regulator: SrlR+GutM+Crp+H-NS
Function: Sorbitol transport and catabolism
Category: Carbon Metabolism
Overlap with the known regulon: precision 100%, recall 86%
